Gene group: Solute carrier family 34 (SLC34)
Species: Homo sapiens
Database: HGNC gene groups
Description: References: PMID:23506879.
Identifier: HGNC group 2185
Parent terms: subgroup of Solute carrier families (SLC)

Members (3):
- SLC34A1 (solute carrier family 34 member 1)
- SLC34A2 (solute carrier family 34 member 2)
- SLC34A3 (solute carrier family 34 member 3)
